# Renal progenitor cell, Kidney, Renal Cell Carcinoma

Organism: Homo sapiens
Source: CellMarker 2.0
Tissue: Kidney
Condition: Renal Cell Carcinoma

Marker genes (2):
- PROM1 (prominin 1): reported as CD133; experiment (PMID 32213630)
- PAX2 (paired box 2): experiment (PMID 32213630)

Papers: Acute kidney injury promotes development of papillary renal cell adenoma and carcinoma from renal progenitor cells. Science translational medicine 2020 (PMID 32213630)
